Organism: Mus musculus (genes given as human orthologs)
Source: Harmonizome dataset MPO Gene-Phenotype Associations
Set type: phenotype
Association: gene-phenotype associations from phenotyping studies of knockout mice
Measurement: association by various assays depending on phenotype

Genes (9):
- BCR (BCR activator of RhoGEF and GTPase)
- CALCRL (calcitonin receptor like receptor)
- CLEC1B (C-type lectin domain family 1 member B)
- EPCAM (epithelial cell adhesion molecule)
- NLRP6 (NLR family pyrin domain containing 6)
- PDPN (podoplanin)
- PLVAP (plasmalemma vesicle associated protein)
- PTGS2 (prostaglandin-endoperoxide synthase 2)
- TIE1 (tyrosine kinase with immunoglobulin like and EGF like domains 1)

Set: intestinal edema
Accumulation of cell free, noninflammatony fluid within the wall of the intestinal tract producing uniform thickening of the mucosal folds. (Human Phenotype Ontology, HP_0005225)
Link: http://www.informatics.jax.org/searches/Phat.cgi?id=MP:0003288
